DNA damage sensor activity
Schizosaccharomyces pombe, Gene Ontology annotations

A molecule that recognises toxic DNA structures, for example, double-strand breaks or collapsed replication forks, and initiates a signaling response.

Identifier: GO:0140612
Synonyms: DNA damage sensing activity
Parent terms: is a molecular sensor activity
Child terms with annotated genes: ATP-dependent DNA damage sensor activity (10)
Aspect: molecular function
Evidence codes: IBA biological aspect of ancestor

Genes annotated directly (2):
- rhp41 (DNA repair protein Rhp41): enables, IBA
- rhp42 (DNA repair protein Rhp42): enables, IBA

Further genes annotated to more specific terms (10):
- rad57 (DNA recombination mediator, RecA family ATPase Rad57/Rhp57)
- mlh1 (MutL family protein Mlh1)
- msh1 (mismatch repair ATPase msh1)
- rad51 (RecA family recombinase RAD51)
- msh2 (DNA mismatch repair protein)
- msh3 (DNA mismatch repair protein)
- msh6 (DNA mismatch repair protein)
- rad55 (DNA recombination mediator, RecA family ATPase Rad55/Rhp55)
- dmc1 (RecA family recombinase DMC1)
- pms1 (MutL family mismatch-repair protein Pms1)
